GO term: ruffle
Species: Bos taurus
Database: Gene Ontology annotations
Description: Projection at the leading edge of a crawling cell; the protrusions are supported by a microfilament meshwork.
Identifier: GO:0001726
Parent terms: is a plasma membrane bounded cell projection; part of cell leading edge
Child terms with annotated genes: ruffle membrane (64)
Aspect: cellular component
Evidence codes: IBA biological aspect of ancestor; IDA direct assay; IEA electronic annotation; ISS sequence or structural similarity

Genes annotated directly (8):
- PAK1 (p21 (RAC1) activated kinase 1): located in, ISS
- CYFIP1 (cytoplasmic FMR1 interacting protein 1): located in, IDA PMID:9417078; IEA
- MYO10 (myosin X): located in, IDA PMID:10984435; IEA
- ITGB1BP1 (integrin subunit beta 1 binding protein 1): is active in, IBA | located in, ISS; IEA
- ARHGAP18 (Rho GTPase activating protein 18): part of, IEA
- BLOC1S6 (biogenesis of lysosomal organelles complex 1 subunit 6): is active in, IEA
- MYO9B (myosin IXB): is active in, IBA
- PLCG1 (phospholipase C gamma 1): located in, IEA; ISS

Genes annotated directly: located in, IEA (52):
- MYO5A (myosin VA)
- ARAP1 (ArfGAP with RhoGAP domain, ankyrin repeat and PH domain 1)
- PTK6 (protein tyrosine kinase 6)
- KNSTRN (kinetochore localized astrin (SPAG5) binding protein)
- A0AAA9TJX2
- MYH9 (myosin heavy chain 9)
- MKLN1 (muskelin 1)
- ARAP3 (ArfGAP with RhoGAP domain, ankyrin repeat and PH domain 3)
- INPP5K (inositol polyphosphate-5-phosphatase K)
- FGD1 (FYVE, RhoGEF and PH domain containing 1)
- TLN2 (talin 2)
- ACTN1 (actinin alpha 1)
- PALLD (palladin, cytoskeletal associated protein)
- TLR4 (toll like receptor 4)
- WASF2 (WASP family member 2)
- MTSS2 (MTSS I-BAR domain containing 2)
- SAMSN1 (SAM domain, SH3 domain and nuclear localization signals 1)
- ALS2 (alsin Rho guanine nucleotide exchange factor ALS2)
- PODXL (podocalyxin like)
- APPL2 (adaptor protein, phosphotyrosine interacting with PH domain and leucine zipper 2)
- TLN1 (talin 1)
- BCAR1 (BCAR1 scaffold protein, Cas family member)
- KIF18A (kinesin family member 18A)
- CSPG4 (chondroitin sulfate proteoglycan 4)
- C2CD5 (C2 calcium dependent domain containing 5)
- NHERF1 (NHERF family PDZ scaffold protein 1)
- S100B (S100 calcium binding protein B)
- TNFRSF12A (TNF receptor superfamily member 12A)
- ITGB1 (integrin subunit beta 1)
- MEFV (MEFV innate immunity regulator, pyrin)
- TRPM7 (transient receptor potential cation channel subfamily M member 7)
- AVIL (advillin)
- RASA1 (RAS p21 protein activator 1)
- RAB5A (RAB5A, member RAS oncogene family)
- CD2AP (CD2 associated protein)
- FRMD4B (FERM domain containing 4B)
- IQGAP1 (IQ motif containing GTPase activating protein 1)
- FGD2 (FYVE, RhoGEF and PH domain containing 2)
- PDGFRB (platelet derived growth factor receptor beta)
- CAPG (capping actin protein, gelsolin like)
- ARF6 (ADP ribosylation factor 6)
- RAB40B (RAB40B, member RAS oncogene family)
- ACAP2 (ArfGAP with coiled-coil, ankyrin repeat and PH domains 2)
- NF2 (NF2, moesin-ezrin-radixin like (MERLIN) tumor suppressor)
- AMOT (angiomotin)
- NCKAP1 (NCK associated protein 1)
- RINL (Ras and Rab interactor like)
- LIMA1 (LIM domain and actin binding 1)
- SNX5 (sorting nexin 5)
- ROCK1 (Rho associated coiled-coil containing protein kinase 1)
- BAIAP2 (BAR/IMD domain containing adaptor protein 2)
- MTMR14 (myotubularin related protein 14)

Genes annotated directly: is active in, IBA | located in, IEA (4):
- ASAP3 (ArfGAP with SH3 domain, ankyrin repeat and PH domain 3)
- COBL (cordon-bleu WH2 repeat protein)
- INPP5J (inositol polyphosphate-5-phosphatase J)
- MYO6 (myosin VI)

Genes annotated directly: located in, ISS; IEA (4):
DBNL, MTM1, NME2, VIL1

Further genes annotated to more specific terms (56):
ITGA5, AIF1, PPP1R9B, PACSIN1, PLEK, PSD2, PSD4, PLCG2, PTPRJ, EPB41L5, ADAM17, SPRY2, TESC, RIGI, EZR, WWC1, EPS8, PLEKHO1, SH3BGRL3, SPRY4, SRC, MACF1, THEM4, EGFR, SH3YL1,
MYO1C, EPS8L2, JCAD, NME1, PDXP, CIB3, CFL1, FAP, RAC1, SYNJ2, EPS8L3, DLC1, RASGRP2, ERBB2, CIB2, FAM107A, BMX, KCNN4, EPHA2, PSD, KANK1, MTMR9, ABCA7, RHOA, PLA2G4F,
AIF1L, PSD3, PLEKHA1, PIP5K1A, ARHGEF2, CIB1
